GO term: cellular response to platelet-derived growth factor stimulus
Species: Bos taurus
Database: Gene Ontology annotations
Description: Any process that results in a change in state or activity of a cell (in terms of movement, secretion, enzyme production, gene expression, etc.) as a result of a platelet-derived growth factor stimulus.
Identifier: GO:0036120
Synonyms: cellular response to PDGF stimulus
Parent terms: is a response to platelet-derived growth factor; is a cellular response to growth factor stimulus
Aspect: biological process
Evidence codes: IEA electronic annotation; ISS sequence or structural similarity

Genes annotated directly (1):
- HYAL1 (hyaluronidase 1): involved in, IEA; ISS

Genes annotated directly: involved in, IEA (7):
CORO1B IQGAP1 MARS1 MTSS2 PDGFRB PDGFRL SYAP1
